Organism: Homo sapiens
Source: Harmonizome dataset GeneRIF Biological Term Annotations
Set type: biological term
Association: gene-biological term associations from literature-supported statements describing functions of genes
Measurement: association by literature curation

Genes (65):
- MAOA (monoamine oxidase A)
- BIRC5 (baculoviral IAP repeat containing 5)
- CCR1 (C-C motif chemokine receptor 1)
- CFTR (CF transmembrane conductance regulator)
- CASC3 (CASC3 exon junction complex subunit)
- SCP2 (sterol carrier protein 2)
- GRK2 (G protein-coupled receptor kinase 2)
- STAT3 (signal transducer and activator of transcription 3)
- ESRP1 (epithelial splicing regulatory protein 1)
- IKBKB (inhibitor of nuclear factor kappa B kinase subunit beta)
- GNAS (GNAS complex locus)
- FOXO3 (forkhead box O3)
- LRRK2 (leucine rich repeat kinase 2)
- RBM8A (RNA binding motif protein 8A)
- B4GALT1 (beta-1,4-galactosyltransferase 1)
- BAX (BCL2 associated X, apoptosis regulator)
- IL7R (interleukin 7 receptor)
- VDR (vitamin D receptor)
- ENOPH1 (enolase-phosphatase 1)
- STC2 (stanniocalcin 2)
- SLC6A3 (solute carrier family 6 member 3)
- CCR5 (C-C motif chemokine receptor 5)
- TDG (thymine DNA glycosylase)
- ADORA1 (adenosine A1 receptor)
- GSN (gelsolin)
- RTEL1 (regulator of telomere elongation helicase 1)
- YARS2 (tyrosyl-tRNA synthetase 2)
- TGFB1 (transforming growth factor beta 1)
- MAGOH (mago homolog, exon junction complex subunit)
- SERPING1 (serpin family G member 1)
- PTK2 (protein tyrosine kinase 2)
- HLA-A (major histocompatibility complex, class I, A)
- BTRC (beta-transducin repeat containing E3 ubiquitin protein ligase)
- ARRB2 (arrestin beta 2)
- GC (GC vitamin D binding protein)
- APOBEC3G (apolipoprotein B mRNA editing enzyme catalytic subunit 3G)
- XIAP (X-linked inhibitor of apoptosis)
- BIRC2 (baculoviral IAP repeat containing 2)
- CXCR4 (C-X-C motif chemokine receptor 4)
- GHR (growth hormone receptor)
- BHMT (betaine--homocysteine S-methyltransferase)
- IL2RA (interleukin 2 receptor subunit alpha)
- F7 (coagulation factor VII)
- PTGS2 (prostaglandin-endoperoxide synthase 2)
- ARRB1 (arrestin beta 1)
- PGK1 (phosphoglycerate kinase 1)
- TP73 (tumor protein p73)
- CD38 (CD38 molecule)
- TACR1 (tachykinin receptor 1)
- RARA (retinoic acid receptor alpha)
- TNF (tumor necrosis factor)
- COMT (catechol-O-methyltransferase)
- CASR (calcium sensing receptor)
- GDF15 (growth differentiation factor 15)
- EIF4E (eukaryotic translation initiation factor 4E)
- EIF4A3 (eukaryotic translation initiation factor 4A3)
- TDP1 (tyrosyl-DNA phosphodiesterase 1)
- CCR2 (C-C motif chemokine receptor 2)
- TRAP1 (TNF receptor associated protein 1)
- SELE (selectin E)
- APP (amyloid beta precursor protein)
- IGFALS (insulin like growth factor binding protein acid labile subunit)
- SSTR5 (somatostatin receptor 5)
- SNCA (synuclein alpha)
- ABCC3 (ATP binding cassette subfamily C member 3)

Gene list: analog
